Organism: Homo sapiens
Source: Human Phenotype Ontology gene annotations

Genes with this phenotype in their diseases (6):
- SLC34A2 (solute carrier family 34 member 2): Pulmonary alveolar microlithiasis (ORPHA:60025, frequent)
- HLA-DRB1 (major histocompatibility complex, class II, DR beta 1): Giant cell arteritis (ORPHA:397, occasional)
- P4HA2 (prolyl 4-hydroxylase subunit alpha 2): Giant cell arteritis (ORPHA:397, occasional)
- PTPN22 (protein tyrosine phosphatase non-receptor type 22): Giant cell arteritis (ORPHA:397, occasional)
- HLA-B (major histocompatibility complex, class I, B): Giant cell arteritis (ORPHA:397, occasional)
- POT1 (protection of telomeres 1): pulmonary fibrosis and/or bone marrow failure syndrome, telomere-related, 8 (OMIM:620367, 1/1)

Phenotype: Nonproductive cough
A cough that does not produce phlegm or mucus.
Identifier: HP:0031246
Synonyms: Dry cough; Dry coughing
Parent terms: is a Cough
